Organism: Sus scrofa
Source: Gene Ontology annotations
Aspect: biological process
Evidence codes: IBA biological aspect of ancestor; IEA electronic annotation; ISS sequence or structural similarity

Genes annotated directly (3):
- ANG (angiogenin): involved in, ISS; IEA
- G3BP2: involved in, IBA; IEA
- PRRC2C (proline rich coiled-coil 2C): involved in, IBA; IEA

Genes annotated directly: involved in, IBA (4):
ATXN2 ATXN2L G3BP1 YTHDF1

Genes annotated directly: involved in, IEA (10):
EIF2S1 TIA1 YTHDF3 CSDE1 HECA OGFOD1 YTHDF2 DYNC1H1 DDX3X FMR1

GO term: cytoplasmic stress granule assembly
The aggregation, arrangement and bonding together of proteins and RNA molecules to form a cytoplasmic stress granule.
Identifier: GO:0034063
Parent terms: is a membraneless organelle assembly
